Organism: Mus musculus
Source: Gene Ontology annotations
Aspect: biological process
Evidence codes: IMP mutant phenotype

Genes annotated directly (1):
- Enpp1 (ectonucleotide pyrophosphatase/phosphodiesterase 1): involved in, IMP (part of bone mineralization; part of calcium ion homeostasis; part of inhibition of non-skeletal tissue mineralization; occurs in vibrissa epithelium; occurs in aorta) PMID:26763447

GO term: organic phosphonate metabolic process
The chemical reactions and pathways involving phosphonates, any organic compounds containing one or more C-PO(OH)2 or C-PO(OR)2 (with R=alkyl, aryl) groups. Metabolism of phosphonic acid itself, an inorganic compound without the biochemically relevant C-P bond, is not included.
Identifier: GO:0019634
Synonyms: phosphonate metabolism
Parent terms: is a phosphorus metabolic process; is a oxoacid metabolic process
